Organism: Homo sapiens
Source: Probes & Drugs

Targets (8):
- CECR2 (CECR2 histone acetyl-lysine reader): biochemical pActivity 6.24
- EP300 (EP300 lysine acetyltransferase): biochemical pActivity 6.96
- BRD3 (bromodomain containing 3): biochemical pActivity 9.3
- BRD2 (bromodomain containing 2): biochemical pActivity 9.09
- PLK4 (polo like kinase 4): biochemical pActivity 5.41
- BRD4 (bromodomain containing 4): biochemical pActivity 8.7; cellular pActivity 8.7
- BRDT (bromodomain testis associated): biochemical pActivity 8.69
- CREBBP (CREB binding lysine acetyltransferase): biochemical pActivity 7.33

Compound: CF53
